Organism: Danio rerio
Source: ZFIN single-gene phenotypes, by affected structure or process
Aspect: biological process

Genes whose perturbation gives this phenotype (24):
- ackr3b (atypical chemokine receptor 3b): (disrupted) WT + MO1-ackr3b + MO2-ackr3b ZDB-PUB-071001-17
- adnp2a (ADNP homeobox 2a): (decreased process quality) WT + MO1-adnp2a ZDB-PUB-121019-39
- cxcl12b (C-X-C motif chemokine ligand 12b): (process quality) la116Tg + MO1-cxcl12b ZDB-PUB-091023-4; (process quality) WT + MO1-cxcl12b ZDB-PUB-091023-4
- cxcr4a (C-X-C motif chemokine receptor 4a): (process quality) la116Tg + MO1-cxcr4a ZDB-PUB-091023-4; (process quality) cxcr4a<um20/um20>; la116Tg ZDB-PUB-091023-4
- etsrp (ETS1-related protein): (process quality) etsrp<y11/y11>; y1Tg ZDB-PUB-150301-12; (decreased process quality) etsrp<y11/y11>; y1Tg ZDB-PUB-150301-12; (process quality) y1Tg + MO1-etsrp + MO2-etsrp ZDB-PUB-150301-12
- hoxd4a (homeobox D4a): (disrupted) y1Tg + MO1-hoxd4a ZDB-PUB-130416-9
- krit1 (KRIT1 ankyrin repeat containing): (disrupted) krit1<t26458/t26458>; y7Tg ZDB-PUB-080515-7; (disrupted) krit1<t26458/t26458>; y1Tg ZDB-PUB-080515-7
- mb (myoglobin): (disrupted) y1Tg + MO1-mb ZDB-PUB-090424-13
- meis1b (Meis homeobox 1 b): (disrupted) WT + MO2-meis1b ZDB-PUB-080801-2
- mib1 (MIB E3 ubiquitin protein ligase 1): (disrupted) mib1<ta52b/ta52b> ZDB-PUB-080408-9
- mtmr8 (myotubularin related protein 8): (disrupted) la116Tg + MO1-mtmr8 ZDB-PUB-100910-31
- npas4l (neuronal PAS domain protein 4 like): (arrested) npas4l<s5/s5> ZDB-PUB-111205-10; (disrupted) npas4l<sm0/sm0> ZDB-PUB-111205-10
- plcg1 (phospholipase C, gamma 1): (disrupted) WT + MO1-plcg1 ZDB-PUB-050711-7; (disrupted) plcg1<hi2335Tg/hi2335Tg> ZDB-PUB-090407-3; (disrupted) WT + MO2-plcg1 ZDB-PUB-050711-7
- pld1a (phospholipase D1a): (disrupted) zn1Tg + MO2-pld1a ZDB-PUB-090429-1
- rapgef1a (Rap guanine nucleotide exchange factor (GEF) 1a): (disrupted) y1Tg + MO1-rapgef1a ZDB-PUB-210410-8; (disrupted) y1Tg + MO2-rapgef1a ZDB-PUB-210410-8
- rps29 (ribosomal protein S29): (disrupted) rps29<hi2903Tg/hi2903Tg> ZDB-PUB-090407-3
- sars1 (seryl-tRNA synthetase 1): (increased occurrence) y1Tg + MO1-sars1 ZDB-PUB-201223-7
- smo (smoothened, frizzled class receptor): (disrupted) smo<b641/b641> ZDB-PUB-080408-9
- sox32 (SRY-box transcription factor 32): (process quality) WT + MO3-sox32 ZDB-PUB-091023-4; (process quality) la116Tg + MO3-sox32 ZDB-PUB-091023-4
- syf2 (SYF2 pre-mRNA-splicing factor): (disrupted) y1Tg + MO1-syf2 ZDB-PUB-120327-13
- tbx16 (T-box transcription factor 16): (disrupted) tbx16<hi3714Tg/hi3714Tg> ZDB-PUB-090407-3
- tbxta (T-box transcription factor Ta): (process quality) tbxta<b160/b160> ZDB-PUB-091023-4
- trpc1 (transient receptor potential cation channel, subfamily C, member 1): (paedomorphic growth) y1Tg + MO1-trpc1 ZDB-PUB-100302-15; (paedomorphic growth) y1Tg + MO2-trpc1 ZDB-PUB-100302-15
- wdr43 (WD repeat domain 43): (disrupted) wdr43<hi821aTg/hi821aTg> ZDB-PUB-090407-3

Phenotype: vasculogenesis
The differentiation of endothelial cells from progenitor cells during blood vessel development, and the de novo formation of blood vessels and tubes.
Identifier: GO:0001570
Synonyms: vascular morphogenesis
Parent terms: is a cell differentiation; part of blood vessel morphogenesis
